steroid hormone binding
Mus musculus, Gene Ontology annotations

Binding to a steroid hormone.

Identifier: GO:1990239
Parent terms: is a steroid binding; is a hormone binding
Aspect: molecular function
Evidence codes: IEA electronic annotation; IPI physical interaction; ISO sequence orthology; ISS sequence or structural similarity

Genes annotated directly (7):
- Nr3c1 (nuclear receptor subfamily 3, group C, member 1): enables, ISS; IEA; ISO
- Atp1a1 (ATPase, Na+/K+ transporting, alpha 1 polypeptide): enables, IEA; ISO
- Gper1 (G protein-coupled estrogen receptor 1): enables, ISS; IEA; ISO
- Sult2b1 (sulfotransferase family, cytosolic, 2B, member 1): enables, IEA; ISO
- Atp1a2 (ATPase, Na+/K+ transporting, alpha 2 polypeptide): enables, ISO; IEA
- Rela (Rela proto-oncogene, NFKB subunit): enables, IPI with dexamethasone PMID:34824310
- Esr2 (estrogen receptor 2 (beta)): enables, ISO
